Organism: Canis lupus familiaris
Source: Gene Ontology annotations
Aspect: biological process
Further genes annotated only to more specific terms: 1046
Evidence codes: IBA biological aspect of ancestor; IEA electronic annotation

Genes annotated directly (2):
- AFF1 (ALF transcription elongation factor 1): involved in, IBA
- AFF4 (ALF transcription elongation factor 4): involved in, IBA

Genes annotated directly: involved in, IEA (81):
A0A8I3P7D4 A0A8I3P9P9 A0A8I3PCY7 A0A8I3S4V1 ABAT ADGRV1 CACNA1D CHD7 CHMP4A CHRNA4 CHRNB1 CHRNB2 CHRND DDO KCNJ11 LOC119864884 LOC119864888 LOC119864890 LOC119864891 LOC119864986 LOC119864987 LOC119864989 LOC119868846 LOC119868847 LOC119868849
LOC119877338 LOC119877346 LOC485224 LOC485225 LOC485275 LOC485282 LOC485299 LOC485300 LOC485303 LOC491645 LOC491652 LOC491653 LOC541584 OR52A16 OR52A17 OR52A5C OR52AB2 OR52AB3 OR52AB4 OR52AC1 OR52AD1 OR52B2 OR52B4 OR52D3 OR52E1
OR52E2 OR52E22 OR52E2B OR52E4B OR52E7 OR52E8C OR52H1B OR52H1C OR52H2 OR52H7 OR52H9 OR52J3 OR52J8 OR52K1 OR52K1B OR52L1 OR52L2 OR52N2 OR52N2G OR52N4 OR52N4F OR52N4G OR52P1 OR52P2 OR52U1C
OR52W1 OR52X1 OR52X3 PAX6 PCSK1N SARM1

GO term: nervous system process
An organ system process carried out by any of the organs or tissues of the neurological system.
Identifier: GO:0050877
Synonyms: neurological system process; neurophysiological process
Parent terms: is a system process
Child terms with annotated genes: nervous system process involved in regulation of systemic arterial blood pressure (2); sensory perception (971); transmission of nerve impulse (28); cognition (89); neuromuscular process (46); detection of mechanical stimulus involved in sensory perception of sound (6); chemical synaptic transmission, postsynaptic (41)
